Organism: Sus scrofa
Source: Gene Ontology annotations
Aspect: biological process
Evidence codes: IEA electronic annotation

Genes annotated directly (1):
- OXSM (3-oxoacyl-ACP synthase, mitochondrial): involved in, IEA

GO term: short-chain fatty acid biosynthetic process
The chemical reactions and pathways resulting in the formation of a short-chain fatty acid. A short-chain fatty acid has an aliphatic tail containing fewer than 6 carbons.
Identifier: GO:0051790
Synonyms: short chain fatty acid biosynthesis; short chain fatty acid biosynthetic process; short-chain fatty acid anabolism; short-chain fatty acid biosynthesis; short-chain fatty acid formation; short-chain fatty acid synthesis
Parent terms: is a fatty acid biosynthetic process; is a short-chain fatty acid metabolic process
